Transcription factor: ZSCAN23 (zinc finger and SCAN domain containing 23)
Species: Homo sapiens
Database: ChEA3 tissue library, prostate
Content: genes co-expressed with the factor in samples of this tissue

Co-expressed genes (300):
ATP11B, ZNF780B, ZNF148, SLC35F5, ZDHHC21, SECISBP2L, RAPGEF6, DNAJB14, STEAP2, ZNF717, TMEM161B, TTC21B, RBM12B, TMEM170B, ZNF449, RLIM, JMY, MKLN1, SPICE1, N4BP2, DMXL2, PGGT1B, CASD1, BRWD1, ZFYVE16,
RANBP17, AC069063.2, PCMTD1, RANBP2, ZNF254, ATP8A1, ARB2A, ZNF782, RP11-39E3.5, ZNF84, UBN2, FBXL4, POLI, SMAD5, TRAPPC11, FAM185A, ZNF780A, PTAR1, DENND4C, TBL1XR1, ZNF510, DNAH14, ZNF528, COBLL1, ARL5A,
TXLNGY, LCORL, PIAS2, ZFP62, ATRX, ZNF808, AMD1, PANK3, LNPEP, ZNF852, CPSF6, ZNF518B, ZNF451, MTX3, SETD7, ZBTB44, ZNF678, ZNF181, ZBTB37, BNIP3P40, GCFC2, AP000769.1, ADGRV1, TBCEL, MTND4P32,
KIDINS220, HEATR5B, USP45, RP5-966M1.7, SENP7, CBR4, SPG11, MATR3, CCDC14, ZNF441, ARFGEF3, KLHL28, GPR160, CAPN7, MTND5P26, SNX13, PYGO1, NFXL1, PTPN4, SNAPC3, BDP1, RBAK, SLC30A9, VPS13C, HCFC2,
CHIC1, ZNF721, RP11-225N10.3, MTND6P32, MBTD1, WDR74, ZNF480, ZNF559-ZNF177, CLHC1, KB-1562D12.3, ZNF197, PIKFYVE, YTHDC2, CFAP97, SNX25, ZNF141, GPR22, ATG2B, TRPM7, VPS13A, POLK, KIAA0825, CCDC186, ZNF189, TP53INP1,
GOLGB1, ZNF772, MGA, TMEM232, SKIC3, MARCHF6, AKAP11, CEP57L1, MLH3, IGIP, FRYL, APPL1, AVL9, AC139103.1, PUS7L, RELCH, PLA2G12A, MBOAT2, MOB1B, ZSCAN12, NEK4, CCDC144BP, ZNF354C, CEP70, PAIP2B,
FBXO38, MAGI1, DOP1A, NUFIP2, VPS54, TAS2R64P, ZNF708, ZNF606, TRIM36, RPL17P17, CDH12P2, KANSL1L, PIK3C2A, BIRC6, CLASP2, LRBA, ERCC6L2, TDRD1, SLC25A2, ZKSCAN1, MAP2K6, CCSER1, PPP1R9A, RGS17, CHD6,
ATOSA, SAR1B, RP11-255H23.2, ZNG1A, DPY19L3, PCSK1, ZNF81, PPP1CB, C9orf72, AFF4, HAUS3, SPIN3, PHOSPHO2, HDAC8, BTAF1, WDR5B, BLTP1, ZNF252P, HELZ, ZNF507, CH17-64J14.4, TXNDC16, AGBL3, AGGF1, ZNF253,
MYEF2, LIN7C, MON2, GCC2, SLC25A46, TTC6, FNIP1, RALGAPA1, ALMS1P1, CCDC110, AL354822.1, LIFR, DCAF16, CEP63, DPH6, CSNK1A1, USP15, ALG10B, UBE3A, FBXO25, PALS2, HSPA8P19, PPM1E, DENND11, FAM76B,
PDHA1P1, PPM1A, RP11-174F8.1, RP11-453E17.4, ELAPOR2, ZNF614, ZNF280D, SCARB2, CEP44, BEND4, MFSD8, AKAP9, PAXBP1, ZNF585A, RP11-390G14.1, KRABD2, DCP2, RP11-22C11.1, CFL1P5, TIGD1, MAK, HIBCH, RP11-1023L17.1, ZNF33B, DCAF17,
ANKAR, ZNF226, XRN1, RNF138, IMMP2L, RP11-780M14.1, KCNMB2, ZNF322, TIGD6, RP11-64D22.1, UBXN2B, PDLIM5, LRP2BP, FNDC9, WDFY3, PPP3CA, GALNT7, MARCHF1, RP11-30L15.4, MIA3, ACVR2B, XBP1P1, ELMOD2, UBXN7, SEPSECS,
KMT5B, UBA5, PGBD2, PRDX2P3, MTATP6P19, TOGARAM1, LUC7L2, BRAF, TMEM87B, TC2N, ZNF260, NAALADL2, MTCYBP32, RABEP1, PRP4K, SMCHD1, DYNC2H1, ZNF17, STX17, CCNT2, CCNH, DTWD2, RIF1, CARF, NSD1
